Organism: Mus musculus
Source: PathWhiz, Enrichment Map gene sets
Note: members projected from human orthologs

Genes (20):
Col1a1, F10, F11, F12, F13a1, F13b, F2, F3, F5, F7, F8, F9, Fga, Fgb, Fgg, Ggcx, Klkb1, Plat, Plg, Vkorc1

Pathway: Anistreplase Action Pathway
Identifier: PW000303
